Factor: THAP1 (THAP domain containing 1)
Organism: Homo sapiens
Source: GTRD 20.06
Method: at least one ChIP-seq meta-cluster of the factor in the promoter, -1000 to +100 bp from the transcription start site

Bound genes (2155):
AAMDC AARS2 AATF ABCA17P ABCA3 ABCC10 ABCC3 ABCC5 ABCD3 ABHD12 ABHD14B ABHD18 ABHD5 ABITRAM ABRAXAS2 AC000035.1 AC002310.2 AC002310.4 AC004839.2 AC004895.1 AC006449.6 AC007834.1 AC008403.3 AC008572.1 AC008735.2
AC008763.1 AC008764.6 AC009163.7 AC011445.2 AC011498.1 AC012313.9 AC012358.3 AC012615.1 AC012676.3 AC015912.3 AC020910.5 AC022098.4 AC022154.1 AC023509.3 AC025262.1 AC025442.1 AC026458.2 AC027307.1 AC034102.3 AC048341.2 AC051619.6 AC051619.8 AC078846.1 AC079305.1 AC080013.5
AC084018.1 AC084082.1 AC090360.1 AC090607.5 AC091271.1 AC093249.2 AC098850.2 AC100793.2 AC108134.2 AC112220.2 AC114956.1 AC120024.1 AC125494.1 AC135782.3 AC211476.2 AC233992.3 AC243585.2 AC245014.3 ACLY ACO2 ACOX3 ACP1 ACSF3 ACTB ACTN1
ACTN1-DT ACTR3B ACTR8 ACY1 AD000671.3 ADAMTSL5 ADAP2 ADARB1 ADAT2 ADCK1 ADGRL1-AS1 ADK ADNP ADPRS AFTPH AGBL5 AGBL5-AS1 AGFG2 AGPS AGPS-DT AGTRAP AHCYL1 AIDA AIFM1 AIMP1
AIP AK6 AK9 AKAP17A AKIRIN1 AKT1S1 AKT2 AL008635.1 AL034374.1 AL118558.3 AL138762.1 AL138966.2 AL139412.1 AL161756.1 AL353708.3 AL359711.2 AL360012.1 AL590714.1 AL645608.1 AL691403.2 AL732314.6 ALG1 ALG12 ALG8 ALG9
ALYREF AMDHD2 AMN1 AMN1-AS1 ANAPC1 ANAPC11 ANAPC5 ANGEL2 ANKRD13A ANKRD24 ANKRD40 ANO10 ANP32A ANTKMT AP000347.2 AP000547.3 AP005329.3 AP1B1 AP1G1 AP1M1 AP2A1 AP2B1 AP2M1 AP4B1 AP4E1
AP4M1 AP5Z1 APBB3 APMAP ARF4 ARFGEF2 ARFIP1 ARFIP2 ARFRP1 ARHGAP12 ARHGAP22 ARHGAP31-AS1 ARHGEF12 ARHGEF16 ARID3B ARK2N ARL2 ARL2-SNX15 ARL8B ARMH1 ARPC2 ARPC4 ARPC4-TTLL3 ASF1B ASNS
ATAD3A ATE1 ATF6 ATF6-DT ATG16L1 ATG3 ATG4A ATG5 ATN1 ATP11A ATP13A4 ATP5PO ATP6V0B ATP6V0D1 ATP6V0D1-DT ATP6V1C1 ATP6V1D ATP6V1H ATP8B1-AS1 ATR ATRAID ATXN10 AUP1 AURKA AURKAIP1
B3GALT6 B3GAT3 B4GALT3 B4GALT7 BAD BAK1 BANP BAP1 BAX BBIP1 BBLN BBS1 BBS10 BBS9 BCAP29 BCAR3 BCAS2 BCL2L2 BCL2L2-PABPN1 BCL7B BDNF-AS BDP1 BECN1 BHLHE40-AS1 BICDL1
BICRA BLOC1S5 BLOC1S5-TXNDC5 BOD1 BOD1L1 BORCS8 BPTF BRF2 BRI3 BRIX1 BROX BRWD1 BTF3 BUD23 C15orf40 C17orf75 C19orf38 C1GALT1C1 C1orf174 C1orf35 C1orf74 C2CD2L C2CD5 C5orf22 C5orf34
C5orf63 C6orf52 C6orf89 C7orf25 C8orf44 C9orf72 CAAP1 CACTIN CAD CAMKMT CAMLG CANT1 CANX CAPN14 CARD19 CARD8 CARD8-AS1 CARS2 CASC2 CATSPERD CATSPERG CBL CBLL1 CBLL1-AS1 CCAR2
CCDC102B CCDC124 CCDC137 CCDC142 CCDC18 CCDC186 CCDC191 CCDC25 CCDC57 CCDC59 CCDC7 CCDC86 CCDC9 CCDC92 CCHCR1 CCL15 CCNB1 CCND3 CCNL1 CCNL2 CCNT1 CCNT2 CCT4 CCT7 CD164
CD2BP2 CD46 CDC123 CDC42EP2 CDC42SE1 CDC45 CDC73 CDIN1 CDK11A CDK11B CDK5RAP1 CDK5RAP2 CDKL3 CDKN2AIP CDKN2C CDNF CEBPA CEBPA-DT CELF3 CELSR3 CEMP1 CENPL CENPO CENPP CEP152
CEP162 CEP250 CEP41 CEP57 CEP76 CFAP263 CFDP1 CHAMP1 CHCHD2 CHCHD5 CHD9 CHERP CHFR CHLSN CHMP2B CHMP3 CHMP4B CHMP7 CHTF18 CHUK CIAPIN1 CIB1 CIC CIDECP1 CISD1
CITED2 CKLF CKLF-CMTM1 CKMT2-AS1 CKS1B CLCN6 CLCN7 CLN3 CLN8 CLN8-AS1 CLPTM1L CLSTN1 CLTC CNIH1 CNIH2 CNOT1 CNOT4 CNPPD1 CNPY3 COA7 COASY COCH COG1 COG5 COIL
COMMD1 COPS2 COPS5 COPS6 COPS7A COQ2 COQ4 COQ9 CORO7 COX19 COX6A1 COX6B1 CPB2-AS1 CPEB4 CPLANE2 CPSF1 CPSF4 CRADD CRAMP1 CRELD2 CRIPT CRK CRKL CROCCP2 CRTAP
CRYZL1 CS CSAD CSDE1 CSE1L-DT CSGALNACT2 CSGALNACT2-DT CSK CSNK1G2 CSPP1 CSTF1 CSTF2T CT55 CTCF CTNNB1 CTNS CTSA CTU1 CTU2 CUEDC2 CUL4A CUL7 CYB561D1 CYB5D2 CYCS
CYP51A1 CYP51A1-AS1 DARS2 DBP DCAF6 DCBLD1 DCDC1 DCK DCLRE1B DCLRE1C DCP1A DCPH1 DCTN1 DCTN4 DCUN1D3 DCUN1D4 DDX19A DDX19A-DT DDX23 DDX27 DDX39A DDX39B DDX39B-AS1 DDX41 DDX51
DDX55 DEDD DEDD2 DEF8 DEPTOR DERL1 DERL2 DGKZ DGUOK DHDDS DHODH DHRS13 DHX38 DIABLO DIAPH1 DIDO1 DLX4 DMWD DNAAF1 DNAAF19 DNAH14 DNAJA3 DNAJB11 DNAJB14 DNAJB6
DNAJB9 DNAJC14 DNAJC24 DNAJC30 DNAJC8 DNAL4 DNLZ DNM2 DNMT1 DNPEP DNPEP-AS1 DNPH1 DNTTIP1 DPAGT1 DPF1 DPF2 DPH3 DPH6 DPH6-DT DPH7 DPP7 DPY19L4 DROSHA DSN1 DUS1L
DUS4L DUSP8 DVL2 DXO DYNC2I1 DYNC2I2 DYNLRB2 DYNLT2 DYRK3 E2F4 E2F7 E4F1 EAPP ECH1 ECI1 EDF1 EEF1A1 EEF1A1P23 EEF1E1 EEF2KMT EEFSEC EEIG1 EFCAB11 EFHC1 EFTUD2
EHBP1 EHD3 EIF1 EIF2B1 EIF2D EIF2S1 EIF3D EIF3H EIF4B EIF4G1 EIF5A ELAC1 ELOA ELOVL5 ELP1 ELP6 EMC3 EME2 EMG1 EMG1-1 EML4 ENDOV ENPP3 ENSA ENSG00000004866
ENSG00000064489 ENSG00000111671 ENSG00000111780 ENSG00000119812 ENSG00000141979 ENSG00000144455 ENSG00000156273 ENSG00000158169 ENSG00000159239 ENSG00000170919 ENSG00000178882 ENSG00000180385 ENSG00000186184 ENSG00000186301 ENSG00000188002 ENSG00000196741 ENSG00000204188 ENSG00000204709 ENSG00000206145 ENSG00000223734 ENSG00000223797 ENSG00000224043 ENSG00000224086 ENSG00000224157 ENSG00000224458
ENSG00000224647 ENSG00000225506 ENSG00000225880 ENSG00000225981 ENSG00000226200 ENSG00000226420 ENSG00000226864 ENSG00000227492 ENSG00000227671 ENSG00000227775 ENSG00000228015 ENSG00000228175 ENSG00000228327 ENSG00000228350 ENSG00000228393 ENSG00000228624 ENSG00000228782 ENSG00000229273 ENSG00000230530 ENSG00000233528 ENSG00000233797 ENSG00000234062 ENSG00000234636 ENSG00000235790 ENSG00000236617
ENSG00000237945 ENSG00000239523 ENSG00000248668 ENSG00000250159 ENSG00000250222 ENSG00000250264 ENSG00000251508 ENSG00000252211 ENSG00000253603 ENSG00000253917 ENSG00000253981 ENSG00000254635 ENSG00000255139 ENSG00000255198 ENSG00000255439 ENSG00000255507 ENSG00000255513 ENSG00000255568 ENSG00000255835 ENSG00000256073 ENSG00000256861 ENSG00000257303 ENSG00000258186 ENSG00000258790 ENSG00000258924
ENSG00000258957 ENSG00000259053 ENSG00000259060 ENSG00000259467 ENSG00000259867 ENSG00000259943 ENSG00000260101 ENSG00000260219 ENSG00000260233 ENSG00000260274 ENSG00000260608 ENSG00000260729 ENSG00000261067 ENSG00000261242 ENSG00000261459 ENSG00000261832 ENSG00000262304 ENSG00000263063 ENSG00000263212 ENSG00000263884 ENSG00000264920 ENSG00000265818 ENSG00000267282 ENSG00000267360 ENSG00000267416
ENSG00000267699 ENSG00000267858 ENSG00000268061 ENSG00000268230 ENSG00000268400 ENSG00000268858 ENSG00000270024 ENSG00000270177 ENSG00000270604 ENSG00000271380 ENSG00000272146 ENSG00000272205 ENSG00000272438 ENSG00000272459 ENSG00000272524 ENSG00000272525 ENSG00000272645 ENSG00000272662 ENSG00000272772 ENSG00000273154 ENSG00000273270 ENSG00000273345 ENSG00000273596 ENSG00000273674 ENSG00000274086
ENSG00000274322 ENSG00000274874 ENSG00000274922 ENSG00000275198 ENSG00000275688 ENSG00000276805 ENSG00000277602 ENSG00000278013 ENSG00000278077 ENSG00000279446 ENSG00000279799 ENSG00000279865 ENSG00000279901 ENSG00000279988 ENSG00000280426 ENSG00000283549 ENSG00000283590 EP400 EPM2AIP1 EPN1 EPS15L1 ERH ERI2 ERLIN2 ERMARD
ERP44 ESCO1 ESCO2 ESR2 ETF1 ETV3 EVI5L EXD2 EXD3 EXOC1 EXOC2 EXOSC2 EXOSC6 EXOSC7 EZH1 FAAP20 FADD FAF1 FAM117A FAM13A FAM168B FAM187A FAM193B FAM21EP FAM76B
FAM86C1P FAM86C2P FAM86DP FAM86EP FAM86GP FANCD2 FASTKD4 FASTKD5 FBRS FBXO15 FBXO31 FBXO45 FIBCD1 FIG4 FIZ1 FKBP1A FLJ30679 FMR1 FMR1-AS1 FN3KRP FNDC3A FNTA FNTB FO704657.1 FOXJ1
FOXJ3 FOXL2NB FPGS FRA10AC1 FRS2 FTH1 FUZ G3BP1 G3BP2 G6PC3 GAA GAK GALC GALK2 GALNS GATB GATC GATD1 GATD1-DT GBA1 GBA1LP GBA2 GCC1 GCLC GDAP2
GDF15 GDF5 GDPGP1 GEMIN7 GGA1 GHITM GID8 GIT2 GLT8D1 GLTP GMEB1 GMPPB GNA12 GNAZ GNPTG GNS GON4L GOPC GORAB GORAB-AS1 GPATCH2L GPBP1L1 GPR107 GPR137 GPS2
GPX4 GRHPR GRPEL2 GSKIP GTF2F2 GTF2H1 GTF2H3 GTF2IRD1P1 GTF3A GTF3C2 GTF3C2-AS2 GTF3C3 GTF3C6 GTPBP3 GUCD1 GUK1 GUSB GUSBP11 GUSBP12 GVQW3 GZF1 H3C10 H4C4 HACD2 HARS1
HARS2 HASPIN HCFC1 HCG18 HDAC2 HDAC4 HDAC4-AS1 HDAC6 HDGFL2 HEATR6 HEMK2 HEXA HEXA-AS1 HGH1 HIBCH HINFP HIPK2 HIRA HIST1H3B HK1 HMGB1 HMGCL HMGN4 HMGXB3 HMOX2
HNRNPH1 HNRNPL HNRNPUL1 HNRNPUL2 HNRNPUL2-BSCL2 HOOK2 HOXC13 HP1BP3 HPS1 HPS4 HPS5 HROB HSD11B1L HSDL1 HSF2BP HSPA14 HSPA8 HSPBP1 HTR5A HTRA2 HUS1 IBTK ICMT ICMT-DT ID2
ID2-AS1 IER2 IFNAR1 IFT140 IFT172 IFT20 IGHMBP2 IGLV3-21 IL5 ILF2 ILF3 ILF3-DT IMP3 IMP4 ING1 ING4 INKA2 INO80 INTS10 INTS14 INTS2 INTS3 INVS IPMK IPO11
IPPK IQCC IQSEC1 IRAG1-AS1 IREB2 IRF2BP1 ISCA1 ISCU ISG15 ISG20 ISG20L2 ISY1 ISY1-RAB43 ITFG1 ITGAE ITSN1 ITSN2 IWS1 JMJD4 JMJD8 KAT14 KAT5 KAT7 KATNAL2 KATNB1
KBTBD11-OT1 KBTBD4 KCNAB2 KCTD21-AS1 KCTD5 KDM5B KHDC4 KHDRBS1 KIAA0319L KIAA1143 KIAA1586 KIF15 KIF27 KIF2C KIF9 KLHDC3 KLHL11 KLHL18 KLHL27 KLRG1 KMT2A KMT2E KMT5B KNL1 KPNA6
KPTN KRABD3 KRABD4 KRTAP5-AS1 KYAT1 LACTB LAMP1 LAMTOR4 LANCL2 LASP1 LCA5L LDAH LDHA LEKR1 LGALS8 LHPP LIAT1 LIG4 LIN37 LIN54 LIN7C LINC00853 LINC00881 LINC01128 LINC01409
LINC01962 LINC02018 LMAN1 LMAN2 LMBRD2 LMF1 LMF2 LMTK3 LNC-LBCS LNX2 LOC100505942 LOC100652758 LOC101927993 LOC101928965 LOC102723324 LOC105371430 LOC105373974 LOC124900339 LOC124901355 LOC124902769 LOC124904154 LOC124904642 LOC124904890 LOC124907725 LOC127814295
LONP1 LPCAT2 LPCAT3 LRIF1 LRRC23 LRRC37A3 LRRC40 LRRC47 LRRC74B LRRC8A LRRCC1 LRSAM1 LTBP3 LTBP4 LTN1 LUC7L3 LYAR LYPLAL1 LYPLAL1-DT LYRM1 LYRM7 LZIC M6PR MADCAM1 MAF1
MAIP1 MAN1B1 MAN1B1-DT MAN2C1 MANBAL MANF MAP1LC3B MAP2K2 MAP2K5 MAP2K5-DT MAP3K12 MAPK1IP1L MAPK8IP3 MAPRE2 MAPT MARCHF8 MARK4 MARS1 MAX MBD1 MBD3 MBLAC2 MBOAT7 MCAT MCM10
MCM7 MCMBP MCOLN1 MDN1 MEA1 MED13 MED14 MED15 MED16 MED18 MED23 MED26 METAP2 METTL13 METTL17 METTL25 METTL25B METTL3 METTL5 METTL9 MFAP1 MFF MFF-DT MFN1 MFN2
MFSD1 MFSD8 MGME1 MGST3 MIA2 MICOS13 MIGA1 MIMS1 MIPEP MIR1289-1 MIR210 MIR210HG MIR3124 MIR3178 MIR320A MIR4258 MIR4479 MIR4512 MIR4521 MIR4734 MIR4754 MIR4795 MIR5087 MIR5091 MIR5188
MIR5787 MIR638 MIR6781 MIR7-3 MIR7-3HG MIRLET7I MIRLET7IHG MIS12 MIS18A MITD1 MKKS MKRN3 MKS1 MLEC MLH1 MON1B MON2 MORN4 MPC2 MPDU1 MPDU1-AS1 MPG MPP1 MRM1 MRPL20
MRPL20-AS1 MRPL21 MRPL30 MRPL36 MRPL39 MRPL4 MRPL40 MRPL44 MRPL47 MRPL50 MRPL55 MRPL57 MRPL58 MRPS15 MRPS2 MRPS23 MRPS31P5 MRPS34 MRPS9 MRRF MSANTD4 MSRB2 MST1 MTCH1 MTERF4
MTG2 MTHFD2L MTHFR MTHFSD MTIF2 MTMR4 MTMR8 MTMR9 MTPN MTX1 MTX2 MVD MYL12A MYO19 MZF1 MZT2A MZT2B N4BP1 NAA60 NAGPA NAIF1 NAPA NARS1 NAT10 NCAPH2
NCBP1 NCBP2 NCBP2AS2 NCDN NCLN NDOR1 NDUFAF1 NDUFAF8 NDUFB4 NDUFB5 NDUFB6 NDUFB9 NDUFS2 NDUFS3 NDUFS6 NDUFV1 NDUFV1-DT NECAP1 NECAP2 NELFB NELFE NEURL2 NEURL4 NFE2 NFE2L1
NFE2L1-DT NFE2L2 NFKB2 NFKBIB NFS1 NINJ2-AS1 NIPAL3 NME2 NME6 NMNAT1 NMRAL1 NOA1 NOC4L NOL8 NOLC1 NOP53 NOS3 NOXA1 NPHP4 NPLOC4 NPRL3 NPTN NRDC NRF1 NSMCE2
NSUN2 NTNG2 NUBP2 NUCB2 NUDC NUDCD3 NUDT22 NUDT5 NUF2 NUP155 NUP214 NUP35 NUP42 NUP50 NUP50-DT NUP54 NUP98 OCIAD1 ODAD1 ODAD4 OFD1 OGDH OGT OPA1 ORC1
OS9 OSBP OSBPL11 OSBPL8 OTUD3 OXA1L OXA1L-DT OXLD1 OXNAD1 P4HB PA2G4 PABPC1L PABPN1 PACRG PAGR1 PARL PARP3 PARP6 PARS2 PCBD2 PCBP3 PCDH9 PCED1A PCGF6 PCID2
PCNX2 PCSK4 PDCD2 PDCD6IP PDCL3 PDE8A PDF PDGFRB PDPR2P PDXP PDXP-DT PEF1 PET100 PET117 PEX10 PEX12 PEX16 PEX3 PEX7 PFDN6 PGAP2 PGAP4 PGAP6 PGLS PGLS-DT
PGP PHAF1 PHB2 PHC3 PHF12 PHF5A PHF6 PHF7 PHKB PHLPP1 PIAS2 PIAS4 PIDD1 PIERCE1 PIGF PIGG PIGK PIGV PIGW PIK3C3 PIK3CA PIK3CA-DT PIN1 PIN1-DT PIPOX
PITPNM1 PKD2L2 PKN2 PKP3 PLA2G6 PLAGL2 PLEKHA3 PLGRKT PLOD3 PLXDC1 PMEL PMS2P3 PNISR PNPLA8 PODNL1 POFUT1 POLD1 POLDIP2 POLDIP3 POLE2 POLG POLG-DT POLI POLR1A POLR1B
POLR2B POLR2M POLR3B POLR3D POLR3E POLR3G POLRMT POM121 POU2F1 PPA2 PPARD PPIA PPIG PPM1B PPOX PPP1CB PPP1R11 PPP1R12B PPP1R12C PPP1R3E PPP1R8 PPP2CA PPP2R1A PPP2R3B PPP2R3C
PPP2R5E PPP6R1 PPP6R3 PRADC1 PRC1 PRDM4 PRDX5 PRDX6 PREB PREPL PRKAB1 PRKAB1-AS1 PRKACA PRKAG1 PRKAR2B PRKN PRKRIP1 PRMT5 PRMT5-DT PROB1 PRORP PRORSD1P PRPF38B PRPF40B PRPF6
PRPSAP1 PRR14 PRSS27 PSAT1 PSKH1 PSMA5 PSMA6 PSMB1 PSMB3 PSMB5 PSMC3 PSMC4 PSMD10 PSMD6 PSMD8 PSME3 PSMG2 PTBP1 PTCD1 PTCD3 PTDSS2 PTER PTGES3 PTOV1 PTOV1-AS1
PTPDC1 PTPN18 PTPN23 PTPN23-DT PTPRU PTRH1 PTRHD1 PURA PURB PWP1 PYCR2 PYGO2 QRSL1 QTRT1 QTRT2 RAB11A RAB11FIP2 RAB11FIP4 RAB14 RAB18 RAB1A RAB23 RAB30 RAB30-DT RAB36
RAB40C RAB5B RACGAP1 RAD1 RAD17 RAD23A RAD50 RAD9A RAE1 RAF1 RALBP1 RANBP1 RANBP2 RANBP3 RANBP3-DT RBBP4 RBBP6 RBCK1 RBFA RBM15B RBM17 RBM18 RBM27 RBM27-POU4F3 RBSN
RCAN1 RCBTB1 RCC1L RCCD1 RCOR1 RCOR2 RCOR3 RECQL5 REEP6 RETREG2 RETREG3 REV1 RFT1 RFX1 RFXANK RGS5 RHOT2 RHPN1 RHPN1-AS1 RIC8A RIF1 RIIAD1 RIOK3 RMND1 RMP24
RN7SKP114 RN7SL521P RNA5SP21 RNASE11 RNASEH2C RNF123 RNF139 RNF139-DT RNF141 RNF157-AS1 RNF166 RNF20 RNF213-AS1 RNF24 RNF6 RNMT RNU11 RNU12 RNU6-1 RNU6-1276P RNU6-2 RNU6-9 RNU6ATAC RNVU1-14 RNVU1-15
RNVU1-19 RNVU1-21 RNVU1-26 RNVU1-27 ROBO3 ROMO1 RPA1 RPA2 RPA3 RPL12 RPL13P5 RPL18 RPL18A RPL23AP5 RPL23AP79 RPL26L1 RPL26L1-AS1 RPL27 RPL27A RPL32 RPL32P3 RPL36 RPL39 RPL39L RPL6
RPLP2 RPP40 RPS11 RPS12 RPS14 RPS17 RPS19 RPS19BP1 RPS2 RPS20 RPS26 RPS27L RPS3A RPS5 RPS6KB1 RPS6KC1 RPS7 RPSAP31 RPTOR RPUSD1 RPUSD4 RRAGC RRAGC-DT RRAS2 RRM1
RRP1B RRP36 RRP9 RSF1 RSPH14 RSPH3 RSRC1 RSU1 RTL8A RTN4IP1 RTN4R RUSC1 RUVBL1 S100PBP SACK1G SACM1L SAMD10 SAMD4B SAMHD1 SAMM50 SAP18 SAP30BP SAR1B SASS6 SCAF11
SCAF8 SCFD1 SCLY SCYL3 SDF4 SDHAF1 SDHAF3 SEC11A SEC13 SEC1P SEC23B SEC23IP SEC24A SELENOK SENP5 SEPTIN7 SEPTIN7-DT SEPTIN7P13 SEPTIN7P9 SERINC5 SETD9 SF3B4 SF3B5 SGMS1 SGTA
SH2B1 SH3BGR SH3BP5L SH3YL1 SHARPIN SHC1 SHLD1 SHLD3 SHOC2 SHPK SHPRH SIPA1L3 SIRAL1 SIRAL2 SIRT2 SIRT5 SIRT6 SIVA1 SKA3 SKAP2 SKIC2 SKIC8 SKP1 SKP2 SLC17A5
SLC24A1 SLC25A20 SLC25A25 SLC25A3 SLC25A44 SLC25A53 SLC27A4 SLC27A5 SLC29A1 SLC2A5 SLC33A1 SLC35A2 SLC35A4 SLC35A5 SLC35B2 SLC35B4 SLC35E2B SLC37A3 SLC38A6 SLC38A7 SLC39A13 SLC39A9 SLC44A1 SLC5A6 SLC61A1
SLC68A1 SLC71A2 SLC8B1 SLC9A1 SLC9A6 SLF2 SLMAP SLX4IP SMARCA4 SMARCC1 SMARCD1 SMCR8 SMG1P3 SMG5 SMIM13 SMIM14 SMIM14-DT SMKR1 SMPD4 SMYD4 SNAI3-AS1 SNAP25 SNAP25-AS1 SNAP47 SNAPC2
SNAPC5 SNHG12 SNHG33 SNHG7 SNORA16A SNORA78 SNORD101 SNORD13 SNORD54 SNORD84 SNRNP35 SNRNP70 SNRPC SNRPD3 SNX11 SNX18 SNX5 SNX8 SOCS5 SOS1 SP1 SP2 SP4 SPACA5 SPACA9
SPAG9 SPCS1 SPHK2 SPNS1 SPPL3 SPRYD3 SPRYD4 SPSB3 SPTLC1 SQSTM1 SRA1 SRD5A1 SRD5A3-AS1 SREK1 SRFBP1 SRI SRP68 SRP72 SRP9 SRRD SRRM3 SRSF11 SRSF8 SSR4P1 SSU72
SSU72-AS1 ST7-OT4 STAG1 STAG1-DT STARD3 STAT1 STAT4-AS1 STIM2 STK40 STOM STOML1 STPG1 STRADB STX10 STX16 STX16-NPEPL1 STX18 STX18-AS1 STX5-DT STXBP2 SUN2 SUPT20H SUPT3H SUPT4H1 SVBP
SYNGR4 SYNRG SYS1 SYS1-DBNDD2 SYT5 SZRD1 TAB3 TACC3 TADA3 TAF3 TAF5L TAF8 TAF9 TAFAZZIN TAGAP-AS1 TAOK1 TAOK2 TAP2 TAPT1 TAPT1-AS1 TARBP2 TATDN1 TAX1BP1 TBC1D14 TBC1D17
TBC1D2 TBC1D22B TBC1D4 TBCCD1 TBCK TBL3 TBP TBXAS1 TCEANC2 TCF19 TDP1 TECPR1 TEFM TENT5C TENT5C-DT TEPSIN TFIP11 TFIP11-DT TGS1 THAP1 THAP12 THAP2 THAP3 THAP3P1 THAP5
THBS3 THEM6 THOC1 THUMPD1 TIGD4 TIGD6 TIMM10B TIMM21 TIMMDC1 TK2 TLE6 TM9SF1 TM9SF4 TMA16 TMED1 TMED10 TMEM101 TMEM106B TMEM129 TMEM131 TMEM143 TMEM144 TMEM160 TMEM165 TMEM167A
TMEM167B TMEM167B-DT TMEM17 TMEM170B TMEM175 TMEM187 TMEM198B TMEM203 TMEM217 TMEM218 TMEM219 TMEM222 TMEM259 TMEM33 TMEM53 TMEM59 TMEM68 TMEM69 TMEM79 TMEM9 TMEM94 TMPO TMX3 TNFAIP1 TOM1
TOMM40 TOMM40L TOMM6 TOP1MT TOP3A TOP3B TOR1A TOR1AIP1 TP53 TP53I3 TPD52L2 TPGS1 TPI1 TPT1 TPTEP1 TRAF2 TRAFD1 TRAK2 TRAPPC10 TRAPPC13 TRAPPC14 TRAPPC2 TRAPPC2L TRAPPC8 TRDMT1
TRIAP1 TRIM23 TRIM25 TRIM39 TRIM41 TRIM59 TRIM59-IFT80 TRIR TRMT13 TRMT2A TRMT44 TRMT5 TRMT61B TRMU TRPC1 TRPM7 TRPT1 TRUB2 TSEN34 TSLIG1 TSPAN10 TSPAN17 TSR3 TSTD2 TTBK2
TTC16 TTC31 TTC9C TTI2 TTLL11 TTPAL TUBB4B TUBD1 TUBG1 TUBGCP6 TUFM TULP4 TXNDC15 TXNL1 TXNL4A TXNL4B TYW1 TYW1B TYW2 TYW5 TZMP1 U2SURP U2SURP-AS1 UBA52 UBAC1
UBAC2 UBAC2-AS1 UBAP1 UBAP2 UBC UBE2B UBE2D2 UBE2M UBE2Q1 UBOX5 UBP1 UBQLN1 UBQLN1-AS1 UBTD1 UBXN1 UFC1 UFD1 UFL1 UFM1 ULK4 UMAD1 UMPS UPF2 UQCC1 UQCC4
UQCC5 UQCC6 URB1 URB2 USE1 USF1 USO1 USP14 USP16 USP21 USP31 USP40 USP42 USP48 USPL1 UVRAG UVSSA VAMP3 VAMP7 VCPIP1 VGF VKORC1 VMA12 VMA22 VPS11
VPS13D VPS16 VPS33A VPS35L VPS4B VPS50 VPS51 VPS9D1 VRK3 VTA1 VTRNA1-1 VTRNA1-2 WAC WASHC2A WASHC2C WASHC2FP WASHC5 WDR13 WDR18 WDR3 WDR36 WDR43 WDR46 WDR53 WDR54
WDR7 WDR70 WDR74 WDR81 WDR82 WDR87 WDR90 WDSUB1 WFDC3 WHR1 WRAP53 WWP2 XAB2 XPOT XRCC4 YARS1 YARS2 YIF1A YJU2B YKT6 YTHDF1 Z93241.1 ZBTB11 ZBTB11-AS1 ZBTB16
ZBTB17 ZBTB26 ZBTB33 ZBTB34 ZBTB40 ZBTB45 ZBTB49 ZBTB7A ZC3H11B ZC3H13 ZC3H18 ZC3H8 ZCCHC2 ZCCHC4 ZCCHC9 ZDHHC3 ZDHHC5 ZFC3H1 ZFP36 ZGPAT ZKSCAN2 ZKSCAN2-DT ZMAT2 ZMAT3 ZMPSTE24
ZNF160 ZNF175 ZNF180 ZNF181 ZNF182 ZNF184 ZNF189 ZNF2 ZNF212 ZNF213 ZNF213-AS1 ZNF226 ZNF251 ZNF252P ZNF252P-AS1 ZNF276 ZNF280D ZNF281 ZNF292 ZNF3 ZNF326 ZNF341 ZNF341-AS1 ZNF384 ZNF398
ZNF41 ZNF425 ZNF436 ZNF436-AS1 ZNF445 ZNF473 ZNF484 ZNF487 ZNF497 ZNF501 ZNF507 ZNF514 ZNF524 ZNF579 ZNF581 ZNF583 ZNF584 ZNF585A ZNF585B ZNF586 ZNF593 ZNF624 ZNF630 ZNF638 ZNF664
ZNF665 ZNF688 ZNF689 ZNF713 ZNF721 ZNF736 ZNF740 ZNF746 ZNF747 ZNF747-DT ZNF764 ZNF767P ZNF778 ZNF778-DT ZNF785 ZNF787 ZNF79 ZNF81 ZNF83 ZNF839 ZNF892 ZNHIT1 ZNRD2 ZSCAN20 ZSCAN31
ZSCAN5A ZSCAN5A-AS1 ZSWIM8 ZXDC ZZEF1
